positive regulation of muscle cell differentiation
Gallus gallus, Gene Ontology annotations

Any process that activates or increases the frequency, rate or extent of muscle cell differentiation.

Identifier: GO:0051149
Synonyms: up regulation of muscle cell differentiation; up-regulation of muscle cell differentiation; upregulation of muscle cell differentiation
Parent terms: is a positive regulation of cell differentiation; is a regulation of muscle cell differentiation
Regulates: positively regulates muscle cell differentiation
Child terms with annotated genes: positive regulation of smooth muscle cell differentiation (10); positive regulation of striated muscle cell differentiation (20)
Aspect: biological process
Evidence codes: IEA electronic annotation

Genes annotated directly: involved in, IEA (4):
- CAMK1 (calcium/calmodulin dependent protein kinase I)
- MAML1 (mastermind like transcriptional coactivator 1)
- MDM2 (MDM2 proto-oncogene)
- MYOD1 (myogenic differentiation 1)

Further genes annotated to more specific terms (27):
- A0A8V0ZUU8
- ATP11A (ATPase phospholipid transporting 11A)
- BMP10 (bone morphogenetic protein 10)
- BMP4 (bone morphogenetic protein 4)
- CTH (cystathionine gamma-lyase)
- EXFABP (extracellular fatty acid-binding protein)
- GPER1 (G protein-coupled estrogen receptor 1)
- IGF1 (insulin like growth factor 1)
- KIT (KIT proto-oncogene, receptor tyrosine kinase)
- LMOD3 (leiomodin 3)
- MEF2C (myocyte enhancer factor 2C)
- MYF5 (myogenic factor 5)
- MYF6 (myogenic factor 6)
- MYLK (myosin light chain kinase)
- MYOCD (myocardin)
- MYOG (myogenin)
- NOTCH1 (notch 1)
- NOTCH2 (notch 2)
- OLFM2 (olfactomedin 2)
- PIEZO1 (piezo type mechanosensitive ion channel component 1)
- PROX1 (prospero homeobox 1)
- RBM24 (RNA binding motif protein 24)
- SHH (sonic hedgehog)
- SIRT1 (sirtuin 1)
- SOD2 (superoxide dismutase 2, mitochondrial)
- WNT3A (Wnt family member 3A)
- WNT4 (Wnt family member 4)
